retina fold
Mus musculus, Mouse Genome Informatics, Mammalian Phenotype annotations of single-gene genotypes

presence of one or more wrinkles projecting outward from the surface of the retina

Identifier: MP:0021107
Synonyms: retinal fold; retinal folds
Parent terms: is a abnormal retina morphology

Genes whose perturbation gives this phenotype (28):
- oe (open eyelids): oe/oe
- Ints15 (integrator complex subunit 15): Ints15<em2Takas>/Ints15<+> PMID:36851842
- Raf1 (Raf1 proto-oncogene, serine/threonine kinase): Raf1<tm1Zim>/Raf1<tm1Zim> PMID:9767153
- Cdkn2a (cyclin dependent kinase inhibitor 2A): Cdkn2a<tm1Cjs>/Cdkn2a<tm1Cjs> PMID:11891301; Cdkn2a<tm1Rdp>/Cdkn2a<tm1Rdp> PMID:16620915
- Prdm16 (PR domain containing 16): Prdm16<csp1>/Prdm16<csp1> PMID:20007998
- Gje1 (gap junction protein, epsilon 1): Gje1<Mhdaaey12>/Gje1<Mhdaaey12> PMID:18385072
- Tfap2a (transcription factor AP-2, alpha): Tfap2a<Mhdador>/Tfap2a<Mhdador> PMID:15181535
- Pxdn (peroxidasin): Pxdn<mhdakta048>/Pxdn<mhdakta048> PMID:24895407
- Bld (blind): Bld/Bld<+> PMID:5656921
- Rarb (retinoic acid receptor, beta): Rarb<tm1Mma>/Rarb<tm1Mma> PMID:9240560
- Crb1 (crumbs family member 1, photoreceptor morphogenesis associated): Crb1<tm1Wij>/Crb1<tm2Wij> PMID:17234588
- Arih1 (ariadne RBR E3 ubiquitin protein ligase 1): ari/ari PMID:21769484
- Pitx3 (paired-like homeodomain transcription factor 3): Pitx3<ak>/Pitx3<ak> PMID:4970465; Pitx3<eyl>/Pitx3<eyl> PMID:20033184
- Msx2 (msh homeobox 2): Msx2<tm1Rilm>/Msx2<tm1Rilm> PMID:22503753
- Casp3 (caspase 3): Casp3<tm1Flv>/Casp3<tm1Flv> PMID:14985318
- Apaf1 (apoptotic peptidase activating factor 1): Apaf1<Gt(IRESBetageo)XIX18Pgr>/Apaf1<Gt(IRESBetageo)XIX18Pgr> PMID:9753320
- Tmem98 (transmembrane protein 98): Tmem98<em1Siggs>/Tmem98<em1Siggs> PMID:37419942
- Lrp5 (low density lipoprotein receptor-related protein 5): Lrp5<tm1Dgen>/Lrp5<tm1Dgen>
- Grip1 (glutamate receptor interacting protein 1): Grip1<eb>/Grip1<eb> PMID:10974668
- Rpl24 (ribosomal protein L24): Rpl24<Bst>/Rpl24<+> PMID:10681427
- Trp53 (transformation related protein 53): Trp53<tm1Tyj>/Trp53<tm1Tyj> PMID:10393064
- Vps13b (vacuolar protein sorting 13B): Vps13b<tm1.2Ics>/Vps13b<tm1.2Ics> PMID:32915983
- Frem1 (Fras1 related extracellular matrix protein 1): Frem1<heb>/Frem1<heb> PMID:6793660
- Slc4a5 (solute carrier family 4, sodium bicarbonate cotransporter, member 5): Slc4a5<tvrm77>/Slc4a5<tvrm77> PMID:35216333
- Foxe3 (forkhead box E3): Foxe3<tm1Mjam>/Foxe3<tm1Mjam> PMID:16199865
- Arhgap35 (Rho GTPase activating protein 35): Arhgap35<tm1Jset>/Arhgap35<tm1Jset> PMID:11044403
- Gli3 (GLI-Kruppel family member GLI3): Gli3<Xt>/Gli3<Xt> PMID:6049666
- Pax6 (paired box 6): Pax6<Sey-Dey>/Pax6<+> PMID:103464; Pax6<Sey>/Pax6<+> PMID:3794606
